antennal lobe
Drosophila melanogaster, Alliance of Genome Resources curated wild-type expression

Synaptic neuropil domain of the deutocerebrum that is the main target for innervation from the antennal nerve.

Identifier: FBbt:00003924
Parent terms: is a synaptic neuropil domain; part of deutocerebrum
Child terms with annotated genes: antennal lobe glomerulus (115); embryonic/larval antennal lobe (41); adult antennal lobe (196)

Genes expressed here (33):
- Bx (Beadex): (adult stage, in situ reporter) PMID:15550987
- Drl-2 (Derailed 2): (pupal stage P6, immunohistochemistry) PMID:19369566; (pupal stage P7, immunohistochemistry) PMID:19369566
- Tdc2 (Tyrosine decarboxylase 2): (adult stage, in situ reporter) PMID:21206762
- Ten-m (Tenascin major): (pharate adult stage P8, immunohistochemistry) PMID:22425994; (adult stage, in situ reporter) PMID:22425994; 6 more
- dome (domeless): (adult stage, in situ reporter) PMID:23021220
- robo2 (roundabout 2): (pupal stage P5(ii), immunohistochemistry) PMID:15056612; (prepupal stage P1, immunohistochemistry) PMID:15056612; 9 more
- Nf1 (Neurofibromin 1): (adult stage, immunohistochemistry) PMID:21949657
- Ten-a (Tenascin accessory): (prepupal stage P4(ii), immunohistochemistry) PMID:22425994; (pupal stage P5(i), immunohistochemistry) PMID:22425994; 5 more
- 5-HT7 (5-hydroxytryptamine (serotonin) receptor 7): (adult stage, in situ reporter) PMID:21674056
- Wnt5 (Wnt oncogene analog 5): (embryonic stage 11, RNA in situ) PMID:1358729; (pupal stage P6, immunohistochemistry) PMID:25378162; 9 more
- ato (atonal): (pharate adult stage P11(i), in situ reporter) PMID:15056612; (pupal stage P7, in situ reporter) PMID:15056612; 12 more
- drl (derailed): (pupal stage P6, immunohistochemistry) PMID:19369566; (pupal stage P5, immunohistochemistry) PMID:25378162; 1 more
- TkR99D (Tachykinin-like receptor at 99D): (adult stage, immunohistochemistry) PMID:16193493
- mir-210 (mir-210 stem loop): (adult stage, in situ reporter) PMID:30670478
- t (tan): (adult stage, immunohistochemistry) PMID:21571070
- Sema1a (Semaphorin 1a): (pupal stage P5(ii), immunohistochemistry) PMID:22153371
- TyrRII (Tyramine receptor II): (adult stage, in situ reporter) PMID:25743690
- sli (slit): (pupal stage P5, immunohistochemistry) PMID:15056612; (pupal stage P6, immunohistochemistry) PMID:15056612; 3 more
- Btk (Bruton tyrosine kinase): (pupal stage, northern) PMID:10330180; (prepupal stage, northern) PMID:10330180; 1 more
- Octalpha2R (alpha2-adrenergic-like octopamine receptor): (adult stage, in situ reporter) PMID:32060912
- Sema2b (Semaphorin 2b): (prepupal stage P3, immunohistochemistry) PMID:22153371; (prepupal stage P1, immunohistochemistry) PMID:22153371; 2 more
- nrv2 (nervana 2): (adult stage, in situ reporter) PMID:18537134
- hh (hedgehog): (embryonic stage, RNA in situ) PMID:1280560
- Gad1 (Glutamic acid decarboxylase 1): (larval stage, in situ reporter) PMID:14645123
- robo1 (roundabout 1): (pupal stage, immunohistochemistry) PMID:15056612
- Orco (Odorant receptor co-receptor): (adult stage, in situ reporter) PMID:37248218
- ptc (patched): (adult stage, immunohistochemistry) PMID:19635474
- lilli (lilliputian): (third instar larval stage, in situ reporter) PMID:12373781
- Sema2a (Semaphorin 2a): (prepupal stage P3, immunohistochemistry) PMID:22153371; (prepupal stage P4(ii), immunohistochemistry) PMID:22153371; 2 more
- qsm (quasimodo): (adult stage, in situ reporter) PMID:21530261
- caps (capricious): (pupal stage, immunohistochemistry) PMID:19915565
- robo3 (roundabout 3): (pupal stage, immunohistochemistry) PMID:15056612
- lola (longitudinals lacking): (pharate adult stage P15(ii), immunohistochemistry) PMID:17634136; (pharate adult stage P11(ii), immunohistochemistry) PMID:17634136; 29 more

Further genes annotated to more specific terms (208):
14-3-3epsilon, 5-HT2A, alrm, anox, aop, Appl, apt, Arc1, arm, AstA, brp, brv1, bsk, bun, Ca-alpha1T, ced-6, CG14207, CG1640, CG1648, CG2162, ChAT, DAT, DCP2, Dh31, Dh44,
DIP-epsilon, DIP-gamma, dlg1, dnc, Dop1R1, DopEcR, Drep2, drk, drpr, dysc, e, Eaat2, Ent2, esg, ey, Fas3, Fkbp14, fkh, for, Frmd5, fru, Galphaq, gb, Gfrl, Gr21a,
Gr28a, Gr2a, Gr5a, Gr63a, Gr64b, Gr64f, Gr66a, hec, Hel89B, hep, homer, Hsp110, hth, IA-2, Indy, Ir25a, Ir31a, Ir40a, Ir41a, Ir64a, Ir68a, Ir75a, Ir75d, Ir76a, Ir76b,
Ir84a, Ir8a, Ir92a, Ir93a, Ir94e, kcc, kra, lncRNA:let7C, lncRNA:sphinx, lz, mGluR, Mip, mir-let7, Mmp2, Mocs1, Moe, Ms, Myo31DF, nemy, nompC, Nplp1, Nrx-1, Ntan1, Octbeta3R, Or10a,
Or13a, Or19a, Or19b, Or1a, Or22a, Or22b, Or22c, Or23a, Or24a, Or2a, Or30a, Or33a, Or33b, Or33c, Or35a, Or42a, Or42b, Or43a, Or43b, Or45a, Or45b, Or46a, Or47a, Or47b, Or49a,
Or49b, Or56a, Or59a, Or59b, Or59c, Or63a, Or65a, Or65b, Or65c, Or67a, Or67b, Or67c, Or67d, Or69a, Or71a, Or74a, Or7a, Or82a, Or83a, Or83c, Or85a, Or85c, Or85d, Or85e, Or85f,
Or88a, Or92a, Or94b, Or98a, Or9a, orb, Pde11, pdm2, per, PICK1, PsGEF, Ptp10D, Rab1, Rab10, Rab11, Rab14, Rab18, Rab19, Rab2, Rab21, Rab23, Rab26, Rab3, Rab30, Rab35,
Rab39, Rab4, Rab5, Rab6, Rab7, Rab8, Rab9, RabX1, RabX4, RabX6, Rdl, sca, scrib, SerT, sfl, SIFa, SLC22A, Slob, sNPF, sNPF-R, stmA, Sxl, Sytbeta, Tab2, tap,
tim, Tk, Toll-6, Toll-7, Tsp42Ef, TyrR, VGAT, VGlut
